# adenylosuccinase lyase deficiency

Organism: Xenopus laevis
Source: Alliance of Genome Resources disease annotations
Evidence codes: IEA electronic annotation

An amino acid metabolic disorder that is characterized by microcephaly, aggressive behavior, cerebellar hypoplasia and seizures, has material basis in autosomal recessive inheritance of mutation in the ADSL gene resulting in adenylosuccinate lyase deficiency.

Associated genes (2):
- adsl.L (adenylosuccinate lyase L homeolog): implicated via orthology, IEA based on ADSL (Hsa)
- adsl.S (adenylosuccinate lyase S homeolog): implicated via orthology, IEA based on ADSL (Hsa)

Identifier: DOID:0050762
Synonyms: adenylosuccinase deficiency; adenylosuccinate lyase deficiency; ADSLD; ADSL deficiency; succinylpurinemic autism
Parent terms: is a autistic disorder; is a purine-pyrimidine metabolic disorder; is a amino acid metabolic disorder
